Disease: Penis agenesis
Species: Homo sapiens
Database: DisGeNET, all sources
UMLS: C1387005
Class: Congenital Abnormality

Score 0.1 to 0.3 (205):
NR5A1, AR, SRD5A2, CYP17A1, FGF8, FGFR1, GNRHR, SOX2, MAMLD1, CHD7, KISS1R, PROKR2, PWAR1, ACTA1, ACTB, ADAR, NR0B1, ARCN1, ATP6V1A, ATRX, AXL, BBS1, BUB1B, MYRF, CDC6,
CDH11, CDKN1C, CHD4, ERCC8, COX7B, CYB5A, DCC, DCX, DHCR7, DHODH, DUSP6, DVL1, DVL3, ECE1, EIF2S3, ERCC2, ERCC6, EXT2, FZD2, GATA4, GLI2, GLI3, GNAO1, GNRH1, GRIA3,
HCCS, HOXA13, HSD3B2, SNHG14, STT3A, ANOS1, KCNA1, KISS1, LEP, LHB, LIG4, MAP3K1, MTM1, NDN, NEB, NEUROD2, ROR2, OPHN1, SIX6, ORC1, PBX1, PIGA, POR, PTPN11, RYR1,
SCN2A, SNRPN, SOX9, SOX10, SRY, CDKL5, STXBP1, VAMP7, TAC3, TACR3, TBCE, TCF4, TBX3, UBA1, UBE2A, KDM6A, WNT5A, WT1, XRCC4, MKRN3, ZBTB16, RNF113A, KMT2D, KDM5C, CDC45,
CUL4B, OFD1, CASK, TP63, HESX1, FGF17, SGPL1, HERC2, PIGQ, LARGE1, HS6ST1, SEMA3E, KIAA0586, FIG4, SRA1, HUWE1, MKRN3-AS1, KLHL41, SEMA3A, COG5, RNASEH2A, COLEC10, POMT1, PNPLA6, B4GAT1,
TREX1, PNKP, CILK1, RAB18, KATNIP, SMCHD1, ZFPM2, KAT6B, ORC6, NPAP1, FLRT3, RAB3GAP2, SAMHD1, SIN3A, C2CD3, NSMF, SETBP1, INTU, GMPPB, POMT2, SLC25A24, RLIM, PIGP, PHF21A, WWOX,
NDUFB11, MAGEL2, IL17RD, SLC29A3, VAC14, POLR3B, WDR11, MCTP2, HDAC8, LMOD3, INPP5E, THOC2, DMRT3, ALX4, PROK2, PIEZO2, FAM111A, IFIH1, ALG12, CCDC28B, FKRP, RNASEH2B, FAT4, SLC25A22, EHMT1,
DHDDS, DCAF17, FRAS1, KLHL15, B9D2, TRIM8, SPRY4, LAS1L, RNASEH2C, BLTP1, PHF6, ALKBH8, CEP41, TOE1, TBC1D20, KLHL40, SIK1, ARX, UBR1, STT3B, TAPT1, EBF3, CCDC141, SNORD115-1, RSPO2,
CTU2, FEZF1, PWRN1, SNORD116-1, RNU4ATAC

Score below 0.1, mostly text-mined (12):
- AHR (aryl hydrocarbon receptor)
- F2R (coagulation factor II thrombin receptor)
- GH1 (growth hormone 1)
- HSD17B3 (hydroxysteroid 17-beta dehydrogenase 3)
- IGF1 (insulin like growth factor 1)
- MECP2 (methyl-CpG binding protein 2)
- BRD2 (bromodomain containing 2)
- NR1I2 (nuclear receptor subfamily 1 group I member 2)
- AHRR (aryl hydrocarbon receptor repressor)
- PAPPA2 (pappalysin 2)
- SLC52A2 (solute carrier family 52 member 2)
- MSH4 (mutS homolog 4)
